# TTC28

Organism: Homo sapiens
Source: Harmonizome dataset Pathway Commons Protein-Protein Interactions
Set type: interacting protein
Association: protein-protein associations from low-throughput or high-throughput protein-protein interaction data
Measurement: association by data aggregation

tetratricopeptide repeat domain 28.  (NCBI Entrez Gene Database, 23331)

Genes (160):
YWHAE CDC42EP1 USP8 CRTC2 SLC25A13 VIPAS39 PHLDB2 RASAL2 TBC1D5 RAB11FIP2 BAIAP2 PI4KB SACK1B LARP1 YWHAG PUM1 ABLIM1 YWHAB GAPVD1 STK3 CDC25C NADK TMX3 MMS19 BABAM2
KLC4 DENND4C FKBP8 SORBS2 PPP2R5D AMPD2 KIAA1671 PKP2 CEP170B PFKFB2 AGAP3 DENND1A ABRAXAS1 CLASP1 ABRAXAS2 CCDC6 NELFA PHB1 ATG2A SORBS1 ARAF TBC1D22B BRAF RALGPS2 MAST2
DMTN BABAM1 CDK17 PTPN13 LRPPRC CUL1 NCKIPSD MAP3K2 LUZP1 PPFIBP1 SSPOP REEP4 YWHAQ RAF1 SHMT2 TANC2 CAMKK1 CRTC3 CEP170 YWHAZ KIAA0930 ZCCHC8 VPS33B DDX6 GARRE1
DENND4A KSR1 NF1 UGGT2 EIF4E2 MARK1 GRIP1 PIK3C2A IRS4 PAK4 MTREX R3HDM2 MARK2 R3HDM1 ZNF862 PLEKHA7 EXO1 EDC3 HDAC4 USP54 PLEKHA5 MAP2K2 BRCC3 KIF1B RAPGEF6
SHKBP1 PPM1H KLC2 DOCK11 DHRS7B HGS STAM RPN2 SH3RF3 SH3RF1 TBC1D4 ZFP36L2 HDAC5 FOXO3 SHROOM3 CDK18 LMO7 TBC1D22A SAMD4A MARK3 SIPA1L3 CBL CYLD ARHGEF2 EPB41L3
TRIM32 TP53BP2 PARP8 KIF1C MAP2K1 CDK16 UIMC1 RICTOR PTPN14 TBC1D1 BLTP3B RAB11FIP1 SRGAP2 GIGYF2 GIGYF1 MTMR12 PPFIA1 TPD52L1 TSC2 WNK1 RTKN NAV1 IRS2 SAMD4B CLASP2
LIMA1 SH3PXD2A SSR3 BAD NCKAP1 UBC YWHAH CYFIP2 HDAC7 NELFB

Link: http://www.ncbi.nlm.nih.gov/gene/23331
